Gene list: lymphocyte activation involved in immune response
Species: Homo sapiens
Database: Harmonizome dataset GO Biological Process Annotations 2015
Description: A change in morphology and behavior of a lymphocyte resulting from exposure to a specific antigen, mitogen, cytokine, chemokine, cellular ligand, or soluble factor, leading to the initiation or perpetuation of an immune response. (Gene Ontology, GO_0002285)
Link: http://amigo.geneontology.org/amigo/term/GO:0002285
Set type: biological process

Genes (80):
IFNA5 ADA BATF UNC13D GATA3 KLRF2 IL18R1 IFNE RPS6 MLH1 NBN TP53 IFNA10 IFNW1 EXOSC6 NKX2-3 BCL3 GAPT IFNA21 PSEN1 FOXP1 LEF1 LCP1 PTK2B EXOSC3
VAMP2 RELB ABL1 MSH2 RC3H2 RORA STX11 EXO1 IFNG F2RL1 ATP7A RORC LILRB1 TLR4 SWAP70 XRCC4 EOMES PTGER4 CD1C GPR183 IFNA17 RNF168 IFNA4 IL4 RAB27A
RC3H1 CD40LG PLCL2 PSEN2 LGALS1 CD180 IFNA6 RNF8 ERCC1 HSPD1 SEMA4A IFNB1 LIG4 IFNK IFNA8 MSH6 VAMP7 ICAM1 IFNA14 CD86 LGALS8 AICDA SLC11A1 IFNA7 ITFG2
IFNA16 ITGAL TNFSF18 PLCG2 IL12B
